PMC3691232-pone.0066755.s004.pdf-0-AAK1 AAK1
Homo sapiens, Enrichr library Rummagene kinases

Study: PMC3691232
Set type: gene sets mined from supplementary tables of open-access papers
Resource: https://rummagene.com/

Genes (34):
- CDK5 (cyclin dependent kinase 5)
- CDK8 (cyclin dependent kinase 8)
- PTK2 (protein tyrosine kinase 2)
- CDK9 (cyclin dependent kinase 9)
- DCK (deoxycytidine kinase)
- CDK16 (cyclin dependent kinase 16)
- CSK (C-terminal Src kinase)
- PTK2B (protein tyrosine kinase 2 beta)
- AURKA (aurora kinase A)
- FYN (FYN proto-oncogene, Src family tyrosine kinase)
- CHKA (choline kinase alpha)
- KIT (KIT proto-oncogene, receptor tyrosine kinase)
- CDK2 (cyclin dependent kinase 2)
- BRAF (B-Raf proto-oncogene, serine/threonine kinase)
- FRK (fyn related Src family tyrosine kinase)
- CDK4 (cyclin dependent kinase 4)
- BUB1 (BUB1 mitotic checkpoint serine/threonine kinase)
- GALK1 (galactokinase 1)
- ABL2 (ABL proto-oncogene 2, non-receptor tyrosine kinase)
- GAK (cyclin G associated kinase)
- CHEK1 (checkpoint kinase 1)
- FER (FER tyrosine kinase)
- CLK2 (CDC like kinase 2)
- CDK6 (cyclin dependent kinase 6)
- GSK3B (glycogen synthase kinase 3 beta)
- CDK7 (cyclin dependent kinase 7)
- GSK3A (glycogen synthase kinase 3 alpha)
- BTK (Bruton tyrosine kinase)
- INSR (insulin receptor)
- CDK1 (cyclin dependent kinase 1)
- CSNK2B (casein kinase 2 beta)
- BMP2K (BMP2 inducible kinase)
- JAK1 (Janus kinase 1)
- FES (FES proto-oncogene, tyrosine kinase)
